negative regulation of endopeptidase activity
Homo sapiens, miEAA, miRPathDB GO Biological process mature

microRNAs (7):
hsa-miR-143-3p, hsa-miR-145-5p, hsa-miR-199a-5p, hsa-miR-335-5p, hsa-miR-34a-5p, hsa-miR-451a, hsa-miR-625-3p
